Disease: autoimmune glomerulonephritis
Species: Mus musculus
Database: Rat Genome Database disease ontology annotations
Description: An autoimmune disease of urogenital tract that is located in the renal glomerulus.
Identifier: DOID:0040094
Parent terms: is a autoimmune disease of urogenital tract
Evidence codes: IAGP association of genotype and phenotype

Genes annotated directly (1):
- Fgl2 (fibrinogen-like protein 2): IAGP from MouseDO
